disease of mental health
Homo sapiens, Harmonizome dataset DISEASES Text-mining Gene-Disease Association Evidence Scores

A disease that involves a psychological or behavioral pattern generally associated with subjective distress or disability that occurs in an individual, and which are not a part of normal development or culture. (Human Disease Ontology, DOID_150)

Set type: disease
Association: gene-disease associations from automated text-mining of biomedical literature
Measurement: association by text-mining

Genes (1642):
APOE, APP, ACHE, PSEN1, MECP2, BCHE, MAPT, BACE1, DRD2, BDNF, OPRM1, FMR1, SLC6A4, COMT, DRD4, CHRNA4, NRG1, HTR1A, PSEN2, NGF, CHAT, DISC1, DRD3, DTNBP1, SLC6A3,
ADAMTS2, POMC, MAOA, RELN, CDK5, CNR1, GRM2, HCRT, PVALB, GRM5, NPS, IDE, HTR2A, GRIN2B, PSENEN, FOS, MME, PDYN, CCK, CRH, ZNF804A, SLITRK1, GAD1, NCSTN, TAC1,
NRXN1, GSK3B, YWHAQ, CDKL5, SYP, CYP2D6, CHRNA7, GRIA1, PNOC, CYP2D7, PHF1, DAO, NTS, RGS4, ATRX, SHANK3, DAOA, INS, TH, MAOB, CREB1, TF, APBB1, SOD2, ADAM10,
SLC6A2, AFF2, GABRA2, GRM3, MAP2, DRD1, CHRNA5, DBH, NOTCH1, CASP3, APH1A, CHRFAM7A, NPY, NLGN3, DLG3, APLP2, TPH1, HTR3A, DRD5, GRIN2A, HTR2C, AKT1, SORL1, KIAA0319, CLU,
DNAAF4, OPHN1, PICALM, SLC6A8, IL1B, CTSB, PTK7, S100B, OPRL1, UBE3A, FAAH, CA4, PTER, PNP, GGT1, DCX, APLP1, LDLR, CCKBR, ALDH2, PRNP, ANKK1, OXTR, DCDC2, ERBB4,
ADH1B, NGFR, BACE2, CHRNA3, GAL, TPH2, SST, GABRB3, MAP4, PTGS2, NPFF, TRH, CNTNAP2, IL6, CALB1, GRN, CACNA1C, SLC1A2, TNF, GFAP, TRPV1, BPI, GAD2, PRODH, PDE5A,
PDE10A, TSC2, HTR1B, PTPA, ABCA7, SLC17A7, ADRA2A, SYN1, CAT, GPX1, SYN3, ARX, NOTCH4, LEP, CHRNB4, GPX4, GPX5, PRL, AGER, SMUG1, TAP1, RAI1, GABBR1, OXT, TOMM40,
NRGN, FOXP2, OPRK1, PQBP1, TTR, IL1RAPL1, GRM1, NLGN4X, SLC18A3, GABRB2, PENK, ALDH3A2, IGF1, ADCY2, DPYSL2, APPL1, GRIA2, SLC18A2, MTHFR, JUN, A2M, DYRK1A, SLC1A3, CTSD, CHRNB2,
L1CAM, BIN1, ACE, PREP, ADH4, CHRNB3, ANK3, HOMER1, FXR2, ALB, ARHGEF6, PAFAH1B1, CRHR1, CBS, HRH3, CALM1, NTF3, GDI1, DHCR24, DBN1, CALM2, CYFIP1, NLGN1, GAMT, CALM3,
CYP1A2, MTOR, CAMK2G, CORT, IAPP, PDE4B, VLDLR, KDM5C, CCKAR, AP1M2, TBX1, FGD1, SNAP25, GHRL, CC2D1A, SLC25A12, ITM2B, ARC, BAX, SRR, SYNGAP1, NPEPPS, AUTS2, PRSS12, FGA,
GABRB1, CARS1, UBQLN1, GRIK1, HRAS, SYN2, CALHM1, DLG4, FOXG1, DBI, AP2M1, DHCR7, TACR1, ZDHHC8, MAP1B, HSD17B10, FYN, DAD1, NOTCH3, GRIA3, DECR1, GRM7, TSNAX, NOL3, GRIN1,
KCNN3, GRIN2D, LRRTM1, GRIK3, ESR1, NDUFB11, SCN9A, SLC1A1, PPIG, DNAH8, RPS6KA3, ADNP, NIPBL, SLC6A1, FXR1, OCRL, C9orf72, SLC67A1, CALB2, PIP4K2A, AVP, FLNA, CUL4B, ARRB2, SHANK2,
CPLX2, ELANE, APBA2, MGAM, CD4, SHBG, HCRTR1, SLC16A2, PAH, NRCAM, CR1, PAK3, CPLX1, GABRA5, NRG3, CSTB, APBA1, PPARG, NR3C1, CRP, ADH7, CSN1S1, MIR137, ABCA1, HTR3B,
GRIN2C, HSPA4, CP, CHRNA6, TARDBP, TAAR6, NRXN3, NPAS3, CST3, SRGAP3, NDEL1, GAP43, RBFOX3, APOD, CYP2E1, AVPR1A, SULT2A1, MGP, SIRT1, GRIK4, GOT2, GABRG3, SP6, CYP46A1, DNM2,
ELP1, IL1A, ABCB1, CLOCK, GABRG1, PHF6, GABRA4, STXBP1, KLK3, ADRA2C, MBP, GNRH1, AIF1, SHANK1, PLA2G1B, MAPK8, AR, CDR1, CHRM1, ADORA2A, CREBBP, PCDH19, GGT2P, GLUL, TSC1,
KNG1, ATG4C, HTR5A, ENO2, CHRM2, TBR1, CALY, KAT5, TSPO, EHMT1, PPP1R1B, DCXR, PPP3CC, GOT1, HOXA1, CNTN4, GDNF, GSR, PHF8, CALCA, HMOX1, KCNQ2, NLGN2, PPP1R9B, HTR7,
NF1, GABRA1, BLMH, RAC1, ACTB, SCN8A, NEFH, ARHGEF9, ACTG1, FTH1, TCF4, ABCA2, FTSJ1, TFCP2, FTL, YWHAE, GPHN, HM13, GABRA6, SDF4, CADPS2, INSR, DLST, MT3, FPR2,
RAC3, OPRD1, PEPD, CAST, SCN3A, NDE1, PIN1, TREM2, MS4A6A, UPF3B, MCPH1, ADAM17, PAX6, MAP6, CHRNA2, EN2, AP1G1, SNAP23, NTRK2, CCL2, APCS, CASK, RNASE2, GALR3, PER2,
TSPAN7, FSIP1, MFGE8, RAB3A, GRIA4, PLA2G4A, CRBN, SORT1, DYM, SDC2, NR4A2, GALR1, NEFM, TP53, PIGV, NDUFV2, SMC1A, MAPK14, PICK1, SRPX2, MGLL, ALPL, RCAN1, H3-3B, H3-3A,
HMOX2, PRKN, RBFOX1, QPCT, SNRPN, ALPG, ALPP, CA1, SEMA3A, PDE4A, COLQ, OGT, ABAT, PDLIM1, CSMD1, DLX5, CTNNA3, GRM8, CNP, HTR6, EPHA1, VIP, NTNG2, GAPDH, KCNG1,
HDAC9, IMMP2L, ADCYAP1, SERPINE2, SLC17A6, ACSL4, H3-7, SNCB, CYP3A4, APBB2, GRM4, CHD8, CTNND2, AHI1, TAAR1, UBB, CAMK2A, NTNG1, MOBP, FOSB, DNMT1, PLAT, SRC, TMEM185A, RTN4R,
GADL1, GALR2, HINT1, HTT, ADRA1A, SMARCA2, NDP, SMC3, ARRB1, AGA, TGFB1, PTCHD1, SLC9A6, ARID1B, EFS, AADAT, CYP2A6, COL25A1, RTN3, EXOC3L2, PCDH11X, ARVCF, UBE2K, NTRK1, SCN1A,
STS, TRAPPC9, LAP3, GABBR2, FURIN, GGA1, CLMP, LY96, APOC1, NCS1, SULT2B1, FKBP5, DDC, GSTA1, MACROD2, SMARCA4, RPGRIP1L, DMD, ADRA1D, GRID1, CTSS, SLC18A1, LRP5, DLG1, GSTA4,
TDO2, EGR3, CGA, FXYD1, HPRT1, TACR3, ROBO1, F2, KCNJ6, NOS3, LRRTM2, NAA50, TLR4, TRPM8, GSTA3, ASPM, ADH1A, MEF2C, GSTA2, SNCA, DGCR8, CHRM3, GAB2, DLX1, GRIN3A,
IMPACT, MMP9, NHS, SOX3, PRRC2A, GABRG2, CLINT1, NCAM1, FKTN, CAPS2, SYNGR1, EP300, F9, GOLPH3, MED12, ASTN2, RGS2, RTN4, GSN, QDPR, ITGA2, GSK3A, PCM1, ECE2, GGA3,
SP4, PTGS1, MRPL49, ZEB2, CNOT2, TRPA1, TUBA1A, PDLIM5, ESR2, APOA1, IMPA2, ECE1, GPC1, NEXMIF, IL2, VGF, DAG1, ATP10A, DNM1, ARHGAP18, MIXL1, MAPK3, SLC9A7, PON1, GTF2I,
CASP6, GHRH, FZD3, EIF2AK3, PLXNA2, HTR1D, APBA3, HLA-C, ADH6, PTEN, TES, SNRNP70, IL10, WWC1, GAN, CA14, SIRT2, KCNJ9, SNCG, VIPR2, LAMP2, QKI, PER1, GPRIN2, ZC3H12D,
FGF2, CRHR2, SLC1A6, NXF5, CDR2, AMY1C, AMY1A, AMY1B, CNTF, MPIG6B, FUS, CLN8, PTH, PTPN11, TKT, PIK3C3, LRP8, TBC1D24, ADSL, COA8, NPAS4, OLIG2, AP1S2, LRRTM3, CNR2,
VSNL1, MS4A6E, ARHGAP1, ADGRL3, ZNF674, SERPINB1, HDAC4, MARK1, DOP1B, GLO1, TXN, KMO, IQSEC2, DAXX, DNMT3B, KCNC1, DLGAP3, NTF4, ARHGEF7, BCL2L1, UHMK1, FABP3, FOLH1, EIF4G2, CD79A,
HPR, DLGAP2, FXYD6, POMT1, SMS, HP, SIRT3, PDSS1, DOCK4, ZNF81, NAGLU, KIAA0319L, SMPD1, NBEA, YWHAH, PIK3C2A, CDC42, THRB, PGBD1, CD2AP, GSTM1, CDK5RAP2, SRGAP2, ZAN, NPSR1,
IDO1, CYP2C19, UBE2A, MRPL19, UBE2S, MS4A4E, LXN, SEPTIN5, HFE, SP1, SLC30A3, TUBGCP5, PARP1, NIPA2, SNAP91, CARD17P, VCP, MC4R, GCFC2, ZCCHC12, NRXN2, SLC9A9, IMPA1, MYT1L, ZNF41,
CMYA5, H4C3, H4C2, H4C1, H4C6, H4C5, H4C4, H4C12, H4C11, H4C9, H4C8, TFRC, H4C15, NTSR1, H4C14, ALDH5A1, PLCB1, SLC2A1, H4C13, DLL1, CDH2, H4C16, LRP2, DNM1L, TBX3,
GCG, ACSL6, ITSN1, NOVA2, TXNL4A, CA2, FEZ1, PIGO, TRPV6, LAX1, CAMK4, FKRP, ALOX5, CA13, LRRK2, KARS1, IL1RN, CHMP2B, HTR4, PMM2, FLOT1, AGPS, SHROOM4, SIRT5, NDUFS4,
ATP1A2, EGR1, IPO5, UBR1, MSRA, MED13L, PPP2CA, GPR85, STARD13, WDR62, CYB5A, SHH, NES, GRIN3B, ADAM9, GCH1, HMGCR, EPHA4, GRB2, CARS2, HSP90AA1, GABRR2, SNRPD1, BRD1, PLG,
NPVF, NFE2L2, PI4KA, PEG10, WASF3, DDIT3, CRYAB, PTS, NDUFS7, TTBK1, TUSC3, SRY, SCARB1, STX1A, ADORA1, GUCY2C, SYT1, CACNA1A, TAT, RYR3, DLX6, DGCR6, CDH8, SGCE, PCNT,
CHGB, HDAC6, GRIK5, TNK1, NR0B1, NRDC, DLD, SYVN1, PER3, CTNNA2, ITGAM, SLC6A9, NPR1, CD44, LAMA2, DOCK3, CH25H, APOB, DIPK2A, ENO1, ZMYM3, FTCD, HRH1, HLA-A, NLE1,
DCTN1, OGDH, GK, GLS2, P2RX7, C4B, NCALD, GRIK2, RYR1, MCM8, AOC3, SPG11, PPIF, TJP1, FTO, BBS1, NSF, STMN2, CEP290, NPPB, WDR45, POMT2, SIRT4, PSMB4, PEBP1,
KANSL1, NUFIP2, MPP3, TAS2R16, MTR, MIR107, TIMELESS, KMT2A, INTS8, TXNRD2, VDAC1, MMP2, BBS4, ITPR1, PDE4D, MDH1, OPA1, SIRT7, GLS, CYP2B6, IGF1R, SCN10A, ABCA13, HNMT, THOP1,
ZC3H14, SKP1, CHGA, OMG, LIMK1, DSCAM, HAND1, CCDC22, RICTOR, PGK1, NPC1, F10, MAST4, NPFFR1, TRANK1, RGS17, PKNOX2, IRS1, MS4A4A, MMD, LPA, CHRM4, DNMBP, SUOX, CYFIP2,
HCRTR2, VCX3A, SATB2, TNFRSF1A, MNX1, SNTG2, GCLC, RTN4RL1, MARK2, TDP2, ICAM1, MDGA2, GPR50, PPT1, IGHV3-30, XBP1, CASP9, CRLF1, RAB3GAP1, AP1S1, CASP8, SYNJ1, SULT4A1, KLK6, PTPN12,
AHSG, NALCN, MBD6, HMGB1, DDHD2, LHX6, MELTF, KCNMA1, PLP1, CCL3, ANPEP, SLC1A5, PPFIA3, TFIP11, BBS2, RAPGEF6, PGAP2, CNTNAP5, MEA1, PLA2G4C, KIRREL3, UGT2B7, CYP2C9, LGI1, IGFBP3,
GNAL, ANK1, KMT2B, SCN2A, CRMP1, NOS2, CCR2, PCDH9, SLC25A27, SLC7A11, NTSR2, UPF3A, STAT3, PPARA, DCAF17, HUWE1, ATF4, DICER1, SCN11A, FGF1, CIB1, OCLN, PKN1, SIRT6, PTPRD,
KCNK9, BLOC1S5, CAMP, GTF2IRD1, PPP3CA, DIP2A, ARSA, CLIP1, FYB1, CTXN3, WT1, KCNA1, ERAS, KCNJ13, SIL1, VPS35, BECN1, NKAPL, AOC2, FOXP1, BSN, IDS, C1QB, MAG, CD40,
PLA2G6, DSTN, MLX, ATM, NPHP1, ZBTB18, PNMT, IMMT, RPS6KB1, EIF2S1, DPYSL3, NDN, JAG2, CXXC1, AMPH, MARCHF7, CABIN1, JMJD7-PLA2G4B, RGS7, IRX2-DT, ACTA1, CTSC, ADGRG1, RANBP9, CDK5R1,
TXNDC9, PHF3, NAPG, SMARCA1, HSPA9, OFCC1, NSUN2, ASMT, NPY5R, VCX3B, ZDHHC9, SLC17A5, PLA2G4B, CTRL, SERPINA3, SLC35B4, CSNK2A1, SLC12A2, HDAC1, WNT2, PLA2G2A, IKBKG, ASPA, PCDH11Y, MAPK1,
LSS, WBP1L, IRAK1, TPI1, AGTR2, WDR81, UBA52, OTC, TAS2R38, SNORA29, JARID2, NIPA1, CDH9, NTRK3, TTC12, WDR20, CLDN5, RPIA, SLC6A5, RGS20, PTGDS, PYY, GLUD2, GPR88, TRPC5,
AVPR1B, GABRR1, UGT1A4, HSPA1B, LTF, CD33, FBXW2, IGLON5, CROCC, HNRNPU, BLOC1S3, FN1, UBE3B, ASCL1, ZNF711, ATP12A, WBP11, LBR, ZMPSTE24, ATP4A, LRRN1, KYAT3, GRP, AQP4, TMED10,
MMP3, NPY1R, BTBD9, LPL, PPP4C, RORB, DCLK2, SCARB2, SPON1, CD68, MDH2, LOX, PYCR1, REL, SETD5, ITIH3, CD36, ACP4, NKAIN1, PHF21A, ADNP2, ZKSCAN4, GRIP1, TNFRSF1B, RD3,
SREBF2, CNTN6, ELN, G6PD, HDAC8, GNAS, LRFN5, DGCR2, CARTPT, KIF1A, KCNQ3, EED, NR1H2, FGF19, GABRP, AOX1, EGR4, RAB39B, TET1, WNT1, CXCL8, SOX10, SH3BP5, KIAA0513, LYZ,
GPANK1, MARK4, CRHBP, LETM1, CSNK1D, SLC30A1, SMPD2, PPP1CB, DPYS, HOMER2, TNR, ADK, LRPAP1, EGOT, SORCS2, CSF2RB, KCNJ10, ADD2, MAN2B1, ADRA2B, NCAN, MARCKS, WDFY2, XPNPEP1, IGBP1,
MMEL1, MCOLN1, PPP1R12A, REN, SIM2, MDGA1, PORCN, WAPL, FRMPD4, FIGN, DEAF1, PRG4, SPR, RBM10, HSF1, PRIMA1, PLLP, SLC32A1, SIGMAR1, HDAC2, NRN1, TBCE, NPFFR2, LARGE1, PLD3,
ACO2, BCS1L, GSTO1, SUCLG2, PHLPP1, TAGLN3, POMGNT1, EFNB1, SYT4, COPS2, PCDH12, FEV, GPR3, UCN, PTN, RGS9, UBA3, AP4E1, HCN2, LIG3, TENM4, FA2H, DMRT1, MAPK8IP1, PARK7,
GNB1L, CEBPD, GNB3, WNT3A, PGRMC1, TNIK, STON2, SIN3A, TYROBP, MEGF10, FCN3, ERBB3, HSPB2, PTMS, APOLD1, KCNJ16, FBXO45, TGM1, DPP6, SPTAN1, ZFYVE26, SERINC2, TLR3, DGKH, TAS2R1,
C1QBP, EGR2, ARL6, COX4I1, NGB, KCNJ3, CDK1, NOS1, ATP8A2, PFKM, GAA, DLGAP1, CETP, PRDX1, CHRNA10, RACK1, TFAM, P4HB, ASTN1, P2RX4, IGF2, C3, NCLN, TGM2, PRRT2,
RAB11FIP5, GRAMD4, SGSH, PCDH10, EMX1, MLC1, VDR, LRP1B, HERC2, SEMA5A, TPM1, SORCS3, OTX2, F3, PRSS21, ROBO2, HTRA2, NPAS1, KDM6A, OFD1, CTCF, ABCG1, ZCWPW1, P2RX3, ITPR3,
SMARCE1, UBC, HBA2, HSPA1A, ESS2, EMX2, IRF6, CAPN2, SEC24C, SMTNL1, CA3, KCNJ12, NETO1, ZDHHC15, GIT1, RIC3, CREM, SDHAF3, ADAR, ADA, TLR2, SYT11, ALDH1A1, ARSL, IL1RAPL2,
HTR1F, LATS1, DNAJB1, RPS27A, TWNK, SYNE1, GUSB, IFT54, CLN5, PCDH17, H2BC11, HMGA1, BCKDK, ATF6, CSF2RA, RHOBTB3, HLA-DQB1, GJA1, CALR, GSTM2, PCBD1, FOXL2, NDUFB8, ANOS1, KLF13,
APOA2, USP39, PAK1, HOXB1, STX6, ALG3, CACNA1H, SHC1, EPHB2, PCLO, ADCY8, PKM, GABRD, H1-2, JAKMIP1, B4GALNT2, GULP1, NXF1, CAMK2B, PLD1, MKKS, PTPRG, CHD7, PIGM, ZFR2,
SIRPB1, SIM1, PKLR, GHSR, AIFM1, FRMD4A, CNNM2, SHOX, LGALS4, CDK4, PIGL, DIPK2B, GRK3, CC2D2A, FPR1, PCSK1N, NSD2, ATP13A4, SLC1A4, NLGN4Y, VEGFA, GPM6A, OGG1, SOX5, SRPK2,
CNKSR2, LSAMP, EXOC6B, PRDX3, SLC1A7, GRPR, PHGDH, OR13H1, AFP, UFD1, NPPA, INSIG2, LINC01551, KIF5C, FABP7, CFH, CLIC2, AP4M1, LCK, VRK2, GDI2, ICE2, NDUFS3, SOCS2, LINC02694,
RPS6, ADCY7, CLPS, RAD21, CCR5, PDE1A, ACRV1, FGFR2, CRY1, BCL2, SOD1, GABRA3, LRCH4, KALRN, SLC11A2, HIVEP2, PPP1CA, LRRC7, KRT31, IGKV1-17, CDH3, HSPA8, AMBRA1, DYNC2I1, UROD,
ECSIT, CUL4A, RASD2, SMG6, UBE2H, FBXO17, MIR346, CAV1, KCNT1, ALDH3B1, SELENOS, MCHR1, PLOD1, AMY2A, HAND2, SNX8, OPN3, TRIM15, RSRC1, TMEM47, HTR1E, SLC6A11, KCNK6, CD59, KCNC4,
SLITRK5, GATM, MAP2K1, ATCAY, HMBS, NUFIP1, NXF2B, RASGEF1B, AGO1, NXF2, RORA, GLRA3, PPP3CB, AGO2, NRG2, FLAD1, KPNA3, ANXA5, NUCLEOLIN, ALX4, DEFB1, MIB2, APEH, ALDH18A1, GNAO1,
CHM, ELP4, AXIN1, COX5A, GLB1, SPX, STIL, APOL2, ENKUR, DTNB, IL4, BOC, SEPTIN2, SOAT1, CA8, CD38, SELENOM, CACNA1B, RIPK4, ZNF74, HAPSTR1, CHD3, SCAMP5, IL18, AMMECR1,
HNRNPC, MDK, ADAP1, HTN3, ADCY1, CABP1, SEMA3F, CDH13, NUMB, FGFR1, ERN1, ARFGEF2, DMAP1, CASP4, SERPINB6, NEUROD2, MARS1, CPN1, MFN2, ATXN3, GNPAT, PRPF40A, YWHAZ, GABRR3, AVPR2,
ZNF280D, GPRIN3, IFITM3, KCNAB2, COX20, KCTD13, IL2RA, EPGN, HCN1, PTPN3, ATP1A3, MYEF2, CLDN11, DYNC1H1, FKBP4, VPS13B, TRIM26
